# leucine-tRNA ligase activity

Organism: Aspergillus nidulans FGSC A4
Source: Gene Ontology annotations
Aspect: molecular function
Evidence codes: IBA biological aspect of ancestor; IEA electronic annotation

Catalysis of the reaction: leucine + ATP + tRNA(Leu) = AMP + diphosphate + 2 H+ + Leu-tRNA(Leu).

Genes annotated directly (2):
- ANIA_03702 (leucine--tRNA ligase CDC60): enables, IBA; IEA
- ANIA_06526 (leucine--tRNA ligase NAM2): enables, IBA; IEA

Identifier: GO:0004823
Synonyms: leucyl-tRNA synthetase activity
Parent terms: is a aminoacyl-tRNA ligase activity
